# Metabolism: amino acid: other

Organism: Caenorhabditis elegans
Source: WormCat

Genes (7):
basl-1, C06A6.4, C10C5.3, C10C5.4, C10C5.5, cdo-1, Y38F2AR.12
